Organism: Danio rerio
Source: ZFIN single-gene phenotypes, by affected structure or process
Aspect: zebrafish anatomy

Genes whose perturbation gives this phenotype (14):
- dld (deltaD): (increased distribution) WT + MO1-dld ZDB-PUB-110324-1
- foxj1b (forkhead box J1b): (lacks parts or has fewer parts of type single ciliated epithelial cell) foxj1b<sq5719/sq5719> ZDB-PUB-211006-9
- gmnc (geminin coiled-coil domain containing): (anterior region decreased amount) gmnc<sq34/sq34> ZDB-PUB-211006-9; (lacks all parts of type multi-ciliated epithelial cell) gmnc<sq34/sq34> ZDB-PUB-211006-9
- sart1 (spliceosome associated factor 1, recruiter of U4/U6.U5 tri-snRNP): (spatial pattern) sart1<zf633/zf633>; sj2Tg ZDB-PUB-141127-2; (deformed) sart1<zf633/zf633> (TL) ZDB-PUB-201028-1; (increased size) sart1<zf633/zf633>; sj2Tg ZDB-PUB-141127-2; 1 more
- unm_zf627: (decreased amount) unm_zf627<zf627/zf627>; sj2Tg ZDB-PUB-141127-2; (decreased functionality) unm_zf627<zf627/zf627>; sj2Tg ZDB-PUB-141127-2; (morphology) unm_zf627<zf627/zf627>; sj2Tg ZDB-PUB-141127-2
- unm_zf628: (decreased amount) unm_zf628<zf628/zf628>; sj2Tg ZDB-PUB-141127-2; (morphology) unm_zf628<zf628/zf628>; sj2Tg ZDB-PUB-141127-2; (decreased functionality) unm_zf628<zf628/zf628>; sj2Tg ZDB-PUB-141127-2
- unm_zf629: (decreased functionality) unm_zf629<zf629/zf629>; sj2Tg ZDB-PUB-141127-2; (morphology) unm_zf629<zf629/zf629>; sj2Tg ZDB-PUB-141127-2
- unm_zf630: (morphology) unm_zf630<zf630/zf630>; sj2Tg ZDB-PUB-141127-2; (decreased functionality) unm_zf630<zf630/zf630>; sj2Tg ZDB-PUB-141127-2
- unm_zf631: (increased size) unm_zf631<zf631/zf631>; sj2Tg ZDB-PUB-141127-2; (decreased functionality) unm_zf631<zf631/zf631>; sj2Tg ZDB-PUB-141127-2
- unm_zf632: (increased size) unm_zf632<zf632/zf632>; sj2Tg ZDB-PUB-141127-2; (decreased functionality) unm_zf632<zf632/zf632>; sj2Tg ZDB-PUB-141127-2
- unm_zf634: (decreased functionality) unm_zf634<zf634/zf634>; sj2Tg ZDB-PUB-141127-2; (spatial pattern) unm_zf634<zf634/zf634>; sj2Tg ZDB-PUB-141127-2; (increased size) unm_zf634<zf634/zf634>; sj2Tg ZDB-PUB-141127-2
- unm_zf635: (increased size) unm_zf635<zf635/zf635>; sj2Tg ZDB-PUB-141127-2
- unm_zf636: (increased size) unm_zf636<zf636/zf636>; sj2Tg ZDB-PUB-141127-2
- wt1a (WT1 transcription factor a): (structure) wt1a<zf3845/zf3845>; li1Tg (AB/TU) ZDB-PUB-220129-3; (morphology) li1Tg + MO2-wt1a (AB/TU) ZDB-PUB-220129-3; (structure) li1Tg + MO2-wt1a (AB/TU) ZDB-PUB-220129-3; 3 more

Further genes annotated to more specific terms (4):
ccdc57, katnb1, notch1a, notch1b

Phenotype: choroid plexus
A tuft of capillaries that project into the ventricles of the brain and secretes cerebral spinal fluid. The choroid plexus is covered by a cuboidal epithelium which maintains the integrity of the blood-brain barrier.
Identifier: ZFA:0001443
Parent terms: is a brain vasculature; part of brain
Child terms with annotated genes: choroid plexus third ventricle (3); choroid plexus fourth ventricle (3); choroid plexus telencephalic ventricle (3); choroid plexus epithelial cell (10)
